Organism: Drosophila melanogaster
Source: Gene Ontology annotations
Aspect: molecular function
Evidence codes: IBA biological aspect of ancestor; IDA direct assay; IEA electronic annotation; TAS traceable author statement

Genes annotated directly (2):
- TrpRS (Tryptophanyl-tRNA synthetase): enables, IDA PMID:10233165; TAS PMID:26761199; IEA; IBA
- TrpRS-m (Tryptophanyl-tRNA synthetase, mitochondrial): enables, TAS PMID:26761199; IEA; IBA

GO term: tryptophan-tRNA ligase activity
Catalysis of the reaction: ATP + L-tryptophan + tRNA(Trp) = AMP + diphosphate + L-tryptophanyl-tRNA(Trp).
Identifier: GO:0004830
Synonyms: tryptophanyl-tRNA synthetase activity
Parent terms: is a aminoacyl-tRNA ligase activity
